Organism: Homo sapiens
Source: Harmonizome dataset CCLE Cell Line Gene Mutation Profiles
Set type: cell line
Association: gene-cell line associations by mutation of gene in cell line
Measurement: gene mutation by hybrid capture sequencing

Genes (106):
AAK1 ADAM17 ADAM32 ADGRG4 AKAP12 ALPK2 ASPSCR1 AXL BCL3 BCR BICRA BRD4 BTRC CACNB2 CAMK2A CDH1 CDK11B CDK18 CEP43 CHL1 CLTCL1 COQ8A CREB3L2 CTSV CXCL12
DBF4 DYRK1A DYRK4 EDN1 EP300 EPHA6 ERCC6 ETV1 EXT1 FGFR3 FGFR4 FLI1 FLNA FLNC FN1 FSCB GRIA3 GUCY2C HSP90B1 IL6ST ILK ISG15 ITPR2 KAT6A KLK7
MAF MAMDC4 MAML2 MAML3 MAP3K1 MAP3K12 MAP3K14 MELK MLLT3 MYLK MYO18B NCAM1 NCOA2 NCOA3 NEK11 NEK3 NPAT NPR1 NR1H2 NR3C1 NTRK1 NTRK2 NUP210 PAK6 PAX3
PDCD11 PDE4DIP PDGFRA PIK3C2A PIK3R4 PIM2 PLAT PRKDC PTEN PXDN RARA RASGRF1 RECQL4 RIF1 RPS6KA5 RPS6KL1 SACS SBK2 SP140 STK31 STK40 TLK1 TOX TP53 TP53BP1
TP63 TSC2 TSSK3 UNC13C VEGFC VPS13B

Gene list: CAMA1
